# brachydactyly type D

Organism: Homo sapiens
Source: Alliance of Genome Resources disease annotations
Evidence codes: IAGP association of genotype and phenotype

A brachydactyly characterized by short and broad terminal phalanges of the thumbs and big toes that has material basis in mutation in the HOXD13 gene on chromosome 2q31.1.

Associated genes (1):
- HOXD13 (homeobox D13): implicated, IAGP

Identifier: DOID:0110971
Synonyms: BDD; stub thumb
Parent terms: is a brachydactyly; is a autosomal dominant disease
